Disease: frontotemporal dementia
Species: Saccharomyces cerevisiae S288C
Database: Alliance of Genome Resources disease annotations
Description: A dementia characterized by progressive neuronal loss predominantly involving the frontal and/or temporal lobes of the brain resulting in a gradual and progressive decline in behavior or language.
Identifier: DOID:9255
Synonyms: DDPAC; disinhibition dementia parkinsonism amyotrophy complex; Disinhibition Dementia Parkinsonism Amytrophy Complex; Familial Pick's Disease; Familial Pick Disease; FLDEM
Parent terms: is a basal ganglia disease; is a Frontotemporal Lobar Degeneration
Child terms with annotated genes: inclusion body myopathy with Paget disease of bone and frontotemporal dementia (4); amyotrophic lateral sclerosis type 15 (1); amyotrophic lateral sclerosis type 22 (2); Pick's disease (2); Frontotemporal Dementia and/or Amyotrophic Lateral Sclerosis (3)
Evidence codes: IEA electronic annotation

Associated genes (5):
- BAR1 (aspartyl protease BAR1): marker via orthology, IEA based on BACE2 (Hsa)
- CDC48 (AAA family ATPase CDC48): implicated via orthology, IEA based on TER94 (Dme), Vcp (Mmu)
- DSK2 (ubiquitin domain-containing protein DSK2): implicated via orthology, IEA based on Ubqn (Dme)
- YPS3 (aspartyl protease): marker via orthology, IEA based on BACE2 (Hsa)
- YPS7 (putative aspartic endopeptidase): marker via orthology, IEA based on BACE2 (Hsa)

Further genes annotated to more specific terms (9):
DID4, HRP1, MIX17, NOP13, RPT6, SKO1, TUB1, TUB2, TUB3
